GRK5
Homo sapiens, Harmonizome dataset Pathway Commons Protein-Protein Interactions

G protein-coupled receptor kinase 5. This gene encodes a member of the guanine nucleotide-binding protein (G protein)-coupled receptor kinase subfamily of the Ser/Thr protein kinase family. The protein phosphorylates the activated forms of G protein-coupled receptors thus initiating their deactivation. It has also been shown to play a role in regulating the motility of polymorphonuclear leukocytes (PMNs). [provided by RefSeq, Jul 2008] (NCBI Entrez Gene Database, 2869)

Link: http://www.ncbi.nlm.nih.gov/gene/2869
Set type: interacting protein
Association: protein-protein associations from low-throughput or high-throughput protein-protein interaction data
Measurement: association by data aggregation

Genes (248):
SPTBN1, DLST, DRD4, SPATA31A7, CTDP1, SSTR4, GNA11, AP3M1, GRM5, AFF4, LRPPRC, YWHAG, RHO, GRM2, CABP1, TAB1, ADRB2, PIP, RBX1, LYZ, KANK2, OTUD4, GNG5, TIPE1, LARP1,
CHRM2, GNAI2, EEF2, MYO9B, COPS7A, ADRA2B, AGT, HSP90AB1, CLIC1, SSTR3, HTR1F, GNRHR, AVPR2, ACIN1, AP3M2, ILF3, STK38, GNG12, ABCF1, RCVRN, GIT1, FTSJ3, HDAC6, YWHAB, COPS4,
SRRM2, EIF2S3, PPP6R3, USP47, DDB2, SNCA, ANKFY1, ARF4, RANBP9, NAF1, FMNL2, XRCC5, PNN, SRRM1, KCMF1, GNB3, GRWD1, WDR12, SKP1, AKT2, GLG1, PPFIBP1, SPTAN1, SRPK1, RAB11FIP5,
TUFM, DLGAP2, CDC37, MTREX, CKAP5, GRM3, OLA1, SIN3A, PSMD2, SSTR1, TOR4A, AP3B1, GRM6, ADORA1, GNAI3, DHX15, GNB2, HSPA4, NR2F1, MAEA, ADRB3, SRC, UBTF, KPNB1, USP9X,
CWC22, KCTD5, MYBBP1A, OPRL1, HTR5A, U2SURP, SSTR2, CHRM4, PSMC6, TCOF1, GNAL, EEF1A1, GNG2, DDB1, USP15, LYAR, GNAO1, ABI3BP, PSMC1, MYCN, CALM1, HTR6, GNB5, GRM1, PPP2R2A,
DHX9, TP53, SMARCA1, CUL4B, MAT2A, BDKRB2, ARF1, OPRD1, JUP, GNG3, ADRB1, HTR1E, UBC, HTR7, NOLC1, CHRM3, WDR82, SSTR5, FRYL, HTR1A, BDKRB1, GYS1, HTR1D, GNAI1, PSMD11,
YWHAQ, MYH9, ARRB1, AP2A2, SPIN3, CAND2, CUL4A, C1QBP, HTR1B, MAP4, FAM120A, GINS4, NCBP1, EFTUD2, GNGT1, AGTR1, MYO1C, PIP4K2A, TBXA2R, GNA14, PRKDC, NFIB, GNB1, GNAQ, TACR1,
CHRM5, AP3D1, SNCG, RUVBL1, SNCB, HADHB, GRM7, GNG4, RPL3, MAP4K4, BMS1, ADORA3, RBMS1, DOCK4, GNGT2, SAP18, HSP90AA1, GNG7, PPIG, GEMIN4, DAXX, DHX30, GNB4, HTR4, GOT1L1,
MADD, ARRB2, ALYREF, GNA15, OPRK1, GRM8, TBL2, OXTR, AP2A1, ADRA2C, CFL1, OPRM1, CALR, GNG11, GNG13, UBE2O, AVPR1A, MMS19, BCLAF1, DDX21, NAT10, MRTO4, CAV1, DCAF5, NUCLEOLIN,
BCR, RPL4, CHRM1, BAZ1A, SRSF1, SPIN1, GNG10, GRM4, PNPLA6, EIF4A3, GNG8, KANK1, COPS2, MRPS27, PSMC2, MYH10, EIF3A, HRH2, AVPR1B, DRD2, HNRNPU, NFKBIA, YWHAZ
